ENTR1 (Homo sapiens): relations recorded in MSigDB transcription factor motif sets

ENTR1 has its expression controlled by ELF1; GABPA; GABPB2; GTF2A1; GTF2A2; MECOM; STAT1; TP53.